microRNA set: pyridoxal kinase activity (GO:0008478)
Species: Mus musculus
Database: miEAA, GO Annotations indirect mature

microRNAs (37):
mmu-miR-3105-3p, mmu-miR-466m-3p, mmu-miR-466a-3p, mmu-miR-374c-5p, mmu-miR-466k, mmu-miR-703, mmu-miR-709, mmu-miR-1933-3p, mmu-miR-542-3p, mmu-miR-1b-5p, mmu-miR-3100-3p, mmu-miR-298-5p, mmu-miR-466n-3p, mmu-miR-665-3p, mmu-miR-466p-3p, mmu-miR-804, mmu-miR-466e-3p, mmu-miR-669e-5p, mmu-miR-466d-3p, mmu-miR-466d-5p, mmu-miR-706, mmu-miR-466b-3p, mmu-miR-881-3p, mmu-miR-467g, mmu-miR-466o-3p,
mmu-miR-1199-5p, mmu-miR-1896, mmu-miR-679-5p, mmu-miR-297b-3p, mmu-miR-3089-5p, mmu-miR-431-5p, mmu-miR-466i-5p, mmu-miR-669m-3p, mmu-miR-466c-3p, mmu-miR-3076-5p, mmu-miR-1195, mmu-miR-876-5p
